Organism: Danio rerio
Source: Gene Ontology annotations
Aspect: biological process
Evidence codes: IEA electronic annotation

Genes annotated directly (1):
- opn1lw1 (opsin 1 (cone pigments), long-wave-sensitive, 1): involved in, IEA

GO term: red, far-red light phototransduction
The sequence of reactions within a cell required to convert absorbed photons from red or far-red light into a molecular signal; the red, far-red light range is defined as having a wavelength within the range 660-730 nm.
Identifier: GO:0009585
Parent terms: is a phototransduction; part of red or far-red light signaling pathway
